Triclocarban CTD 00000497
Homo sapiens, Enrichr library DSigDB

Set type: genes related to a drug: targets, kinase assay hits, perturbation signatures and literature links
Resource: http://tanlab.ucdenver.edu/DSigDB/DSigDBv1.0/

Genes (29):
CYP1B1, UGT1A9, RXRA, TP53, MDM4, UGT1A1, SMAD3, NFE2L2, CYP1A1, UGT1A6, TAAR1, UGT1A3, DRD1, TRA, TSHR, NR1I3, NLRP3, PPARD, UGT1A4, MDM2, AHR, AR, CYP2B6, IL1B, CYP19A1,
TDP1, HCRTR1, ESR1, HTT
